Organism: Homo sapiens
Source: miEAA, miRPathDB WikiPathways mature

microRNAs (89):
- hsa-miR-1-5p
- hsa-miR-101-3p
- hsa-miR-106a-5p
- hsa-miR-1208
- hsa-miR-1246
- hsa-miR-125a-5p
- hsa-miR-126-3p
- hsa-miR-1268a
- hsa-miR-1268b
- hsa-miR-1298-5p
- hsa-miR-133b
- hsa-miR-135a-5p
- hsa-miR-135b-5p
- hsa-miR-138-5p
- hsa-miR-142-5p
- hsa-miR-146a-5p
- hsa-miR-155-3p
- hsa-miR-155-5p
- hsa-miR-15a-5p
- hsa-miR-15b-5p
- hsa-miR-16-1-3p
- hsa-miR-17-5p
- hsa-miR-181a-5p
- hsa-miR-184
- hsa-miR-185-5p
- hsa-miR-193a-3p
- hsa-miR-193b-3p
- hsa-miR-195-5p
- hsa-miR-196b-5p
- hsa-miR-199a-3p
- hsa-miR-200a-3p
- hsa-miR-203a-3p
- hsa-miR-2054
- hsa-miR-206
- hsa-miR-20b-5p
- hsa-miR-214-3p
- hsa-miR-218-5p
- hsa-miR-221-3p
- hsa-miR-224-5p
- hsa-miR-23a-3p
- hsa-miR-26a-1-3p
- hsa-miR-27a-3p
- hsa-miR-29a-3p
- hsa-miR-29b-3p
- hsa-miR-30c-5p
- hsa-miR-3157-5p
- hsa-miR-330-5p
- hsa-miR-34a-3p
- hsa-miR-34a-5p
- hsa-miR-34b-5p
- hsa-miR-34c-3p
- hsa-miR-34c-5p
- hsa-miR-365a-3p
- hsa-miR-3688-5p
- hsa-miR-374b-5p
- hsa-miR-378a-3p
- hsa-miR-381-3p
- hsa-miR-3907
- hsa-miR-3936
- hsa-miR-409-3p
- hsa-miR-425-5p
- hsa-miR-449a
- hsa-miR-451a
- hsa-miR-452-5p
- hsa-miR-4529-5p
- hsa-miR-4643
- hsa-miR-4675
- hsa-miR-4691-3p
- hsa-miR-4720-3p
- hsa-miR-4741
- hsa-miR-4753-5p
- hsa-miR-491-3p
- hsa-miR-494-3p
- hsa-miR-496
- hsa-miR-497-5p
- hsa-miR-512-5p
- hsa-miR-541-5p
- hsa-miR-585-3p
- hsa-miR-668-3p
- hsa-miR-6764-3p
- hsa-miR-6772-3p
- hsa-miR-6824-3p
- hsa-miR-6857-5p
- hsa-miR-7159-5p
- hsa-miR-744-5p
- hsa-miR-875-5p
- hsa-miR-885-5p
- hsa-miR-891b
- hsa-miR-892b

microRNA set: Wnt Signaling Pathway
